Structure: mesothoracic tibial sense organ
Species: Drosophila melanogaster
Database: Alliance of Genome Resources curated wild-type expression
Description: An oval sense organ in the dorsal, proximal mesothoracic tibia. It is composed of 4 sensilla campaniform.
Identifier: FBbt:00110771
Parent terms: is a mesothoracic leg sensillum; is a external sensillum; part of mesothoracic tibia

Genes expressed here (1):
- dsx (doublesex): (adult stage, in situ reporter) PMID:24991959
